# PMC8675870-Table 4.XLS-S5 4 Aging UP 77 Symbol-Unnamed 1

Organism: Homo sapiens
Source: Enrichr library Rummagene signatures
Set type: gene sets mined from supplementary tables of open-access papers
Resource: https://rummagene.com/

Labelled up (60):
ABL1, AKT1, AKT2, ATM, ATR, BAZ1B, BCL3, CDKN1A, CDKN2A, CDKN2AIP, CRABP2, CSNK1D, DAPK3, DAXX, ELF4, EP300, EWSR1, FHIT, H2AX, ITPKB, MAPK1, MAPK11, MAPK14, MAPK3, MAPK9,
MAPKAPK2, MDC1, MDM2, MDM4, NOTCH1, NOTCH4, NUMB, PBRM1, PFKFB2, PIM1, PLK1, PPM1D, PPP1CA, PPP1CB, PPP1CC, PPP2CA, PPP2CB, PRKAA1, PRKAA2, PRKACA, PRKCA, PRKCB, RARB, RNF20, RPS6KA3,
RPS6KB1, S100A13, SF1, SRSF2, TFAP4, TP53, TP73, TRIM28, USP7, YTHDC1

Study: PMC8675870
